GO term: cardiac conduction
Species: Macaca mulatta
Database: Gene Ontology annotations
Description: Transfer of an organized electrical impulse across the heart to coordinate the contraction of cardiac muscles. The process begins with generation of an action potential (in the sinoatrial node (SA) in humans) and ends with a change in the rate, frequency, or extent of the contraction of the heart muscles.
Identifier: GO:0061337
Parent terms: is a regulation of heart contraction
Child terms with annotated genes: cell communication involved in cardiac conduction (31); regulation of heart rate by cardiac conduction (32); regulation of the force of heart contraction by cardiac conduction (1)
Aspect: biological process
Evidence codes: IBA biological aspect of ancestor; IEA electronic annotation

Genes annotated directly (2):
- SCN2B (sodium voltage-gated channel beta subunit 2): involved in, IBA
- SCN4B (sodium voltage-gated channel beta subunit 4): involved in, IBA

Genes annotated directly: involved in, IEA (4):
TMEM65, CACNA1C, ABCC9, KCNQ1

Further genes annotated to more specific terms (40):
- ACE (angiotensin I converting enzyme)
- AKAP9 (A-kinase anchoring protein 9)
- ANK2 (ankyrin 2)
- ATP1A1 (ATPase Na+/K+ transporting subunit alpha 1)
- ATP1A3 (ATPase Na+/K+ transporting subunit alpha 3)
- CACNA1D (calcium voltage-gated channel subunit alpha1 D)
- CACNA2D1 (calcium voltage-gated channel auxiliary subunit alpha2delta 1)
- CACNB2 (calcium voltage-gated channel auxiliary subunit beta 2)
- CTNNA3 (catenin alpha 3)
- CXADR (CXADR Ig-like cell adhesion molecule)
- DSC2 (desmocollin 2)
- DSG2 (desmoglein 2)
- DSP (desmoplakin)
- FPGT (fucose-1-phosphate guanylyltransferase)
- GJA5 (gap junction protein alpha 5)
- GJC1 (gap junction protein gamma 1)
- GJD3 (gap junction protein delta 3)
- HCN4 (hyperpolarization activated cyclic nucleotide gated potassium channel 4)
- JUP (junction plakoglobin)
- KCNA5 (potassium voltage-gated channel subfamily A member 5)
- KCND3 (potassium voltage-gated channel subfamily D member 3)
- KCNE3 (potassium voltage-gated channel subfamily E regulatory subunit 3)
- KCNE4 (potassium voltage-gated channel subfamily E regulatory subunit 4)
- KCNE5 (potassium voltage-gated channel subfamily E regulatory subunit 5)
- KCNH2 (potassium voltage-gated channel subfamily H member 2)
- KCNH6 (potassium voltage-gated channel subfamily H member 6)
- KCNJ2 (potassium inwardly rectifying channel subfamily J member 2)
- KCNJ5 (potassium inwardly rectifying channel subfamily J member 5)
- MRPS6 (mitochondrial ribosomal protein S6)
- PKP2 (plakophilin 2)
- RYR2 (ryanodine receptor 2)
- SCN10A (sodium voltage-gated channel alpha subunit 10)
- SCN1B (sodium voltage-gated channel beta subunit 1)
- SCN3B (sodium voltage-gated channel beta subunit 3)
- SCN5A (sodium voltage-gated channel alpha subunit 5)
- SCN8A (sodium voltage-gated channel alpha subunit 8)
- SCN9A (sodium voltage-gated channel alpha subunit 9)
- SLC9A1 (solute carrier family 9 member A1)
- SRC (SRC proto-oncogene, non-receptor tyrosine kinase)
- TRPM4 (transient receptor potential cation channel subfamily M member 4)
